EMX2 (empty spiracles homeobox 2)
Homo sapiens, ChEA3 tissue library, other lower GI

Content: genes co-expressed with the factor in samples of this tissue

Co-expressed genes (300):
SYF2, TBCA, TMA7, NDUFV3, NRDE2, MRPL41, PDAP1, HNRNPM, EIF2S2, TRAPPC5, NDUFA3, NSRP1, CETN2, CCDC174, MAPK9, TMA16, SNRNP27, PET100, HSPBP1, UQCRQ, INO80B, TCF25, EIF5B, PSMG3, GADD45GIP1,
SPOUT1, CIRSR, ATP5F1D, POLR2I, NDUFA2, ZRSR2, METAP2, BRD3, ID3, ATP5ME, KNOP1, ATP5IF1, ATP5MF, OST4, PI4KB, ZNHIT1, TMEM258, KRTCAP2, ABCF1, NDUFS5, GTF2F1, RPS28, COX7C, UQCR10, RAB13,
FKBP2, SURF6, MRPL52, NDUFS8, LDLRAD2, TPPP3, C1orf35, MRPL57, WDR70, RBM8A, VPS28, OTUB1, MIF, EIF4E2, FAM133B, BLOC1S1, MRPS21, ROMO1, ELOB, PMS2P1, ERICH1, COX5B, UBL5, EIF3CL, RPL36,
PHPT1, RPL36AL, NDUFC1, CDK11B, NUDC, PFDN1, TECR, POLR2L, NAA38, POLR1C, PQBP1, SPACA9, BSCL2, POLR2J, RBM34, MRPL1, SRRM1, PHYHD1, EIF3J, SRP14, PDCD5, UBXN11, SFSWAP, SSR4, SNRPD3,
ID1, UQCR11, MESD, SELENOW, CIAO3, RPS15, CHLSN, RUVBL2, COX7A2, AHI1, POLR2J3, KIF22, WBP4, CLPTM1L, SEM1, FAAP20, PSENEN, CWF19L2, CWC25, RPL38, NELFE, MRPL55, COQ4, TIMM50, SERF2,
YIPF2, SNU13, MRPS15, IFT22, MYL6B, NME3, CHMP2A, SNX22, LSM7, FAU, DDX27, U47924.6, H4C3, RP11-449H3.3, APRT, COX6B1, SNRNP35, MIEN1, EMC3, NDUFA13, COPE, DKC1, RMND5B, DPM3, PSMD14,
UQCC2, RPP21, H3-3A, RPS27L, CBX3, COMMD4, SNRPB2, GATD1, NDUFB11, HMOX2, TIMM44, MRPL48, ENKD1, ZDHHC24, C12orf43, TRMT112, RPL34, ATP5MG, RAD9A, HMGN3, AIRIM, UPF3A, C19orf53, RSRC1, FSAF1,
NHERF2, SPATS2, RPL32P3, TMEM223, MTCO2P22, PFDN6, SPATA33, CIAO2B, NDUFAF3, EDF1, DPY30, SELENOS, PFDN5, DENND6B, DALRD3, NUDT17, ECI1, SSNA1, DHRS7B, DYNLRB1, FRG1HP, MPLKIP, IFT43, H2AJ, NDUFB8,
DYNC2I1, C11orf98, DYNLL1, BEX3, TOMM7, RNF8, COX4I1, STRA13, IFT27, DYNC1I2, RPS21, SFI1, RPL37, OCEL1, NMT1, NMT2, COX6C, TIMM8B, EFNA4, SMARCA4, TUBGCP2, UPF2, RPL27A, TRUB2, CARS2,
PDCD11, BOLA2B, METTL26, NSA2, MRPS26, SNRPD1, FMC1, HMGB1P5, RFX1, CFDP1, TSLIG1, ORAI2, TIMM17B, SLC75A1, TXNDC17, NDUFB7, NDUFB9, NDUFB2, NKAP, MRPS12, NFIC, THOC6, XRCC1, RPF1, NDUFA11,
DRG2, PIDD1, CA5A, EMC4, MZT2B, BTF3, FBXL18, UFC1, BRD4, SERF1B, MTDH, ZCRB1, ATP5MJ, COX6A1, PSMC3, COX17, SDCCAG8, IFI27, MZT2A, NDUFA12, ANAPC15, CEBPZ, MED19, UBA52, LARP1B,
BORCS8, ATP6V1F, SCAND1, YTHDC1, BCAP31, MMACHC, FRG1, MICOS13, AP4M1, TMCO1, NDUFV2, COXFA4, U2AF1L4, GARRE1, BUD23, AC016739.2, MRNIP, TMSB4XP4, DDT, RSBN1L, S100A13, UXT, GEMIN6, COA8, IDH3G
